# REST (RE1 silencing transcription factor) (part 7 of 8)

Organism: Homo sapiens
Source: UniBind robust binding sites
Method: ChIP-seq peaks with a well-placed motif match, within 1000 bases of a transcription start site; from most of the collection's experiments

Genes with a site, most supported first, continued:
ENSG00000232624, ENSG00000289386, ENSG00000288874, MTPAP, LOC105376478, ENSG00000289898, LOC105376479, LOC124906892, ENSG00000237797, ENSG00000228816, ENSG00000213724, ATP6V1G1P4, GJD4, ENSG00000287528, ENSG00000227313, HSD17B7P2, ENSG00000290535, SEPTIN7P9, LINC00839, LINC01518, ENSG00000259869, SNORD3J, ZNF32, ENSG00000224162, AL137026.3,
ALOX5, LOC102724323, ENSG00000289636, GPRIN2, GLUD1P2, GDF2, RBP3, ENSG00000264404, AC245041.2, AC068898.1, VSTM4, TMEM273, DRGX, SLC18A3, ENSG00000226389, SLC9A3P3, WASHC2A, WASHC2EP, ASAH2, AC069547.2, PRKG1, ZWINT, LOC124902546, FAM13C, ZNF365,
ENSG00000285837, LOC283045, LOC124902439, DNAJC12, STOX1, NEUROG3, LOC101929021, FAM241B, PALD1, ADAMTS14, LINC02622, SLC29A3, C10orf105, MIR7152, ENSG00000230526, RNU6-833P, MSS51, RNU6-883P, ENSG00000235316, CHCHD1, ENSG00000288823, DUSP13B, ZNF503-AS1, NUTM2B-AS1, NUTM2E,
LOC642361, DPY19L2P5, PLAC9, ENSG00000226659, SH2D4B, RPS7P9, WARS2P1, LINC00858, CCSER2, MIR346, ADIRF, ENSG00000271880, AL136982.7, AL157893.2, NUTM2A-AS1, LINC00863, ENSG00000227905, KRT8P38, ACTA2-AS1, MIR107, PPP1R3C, FFAR4, RBP4, CYP2C8, SORBS1,
BLNK, AL136181.1, RNA5SP324, MIR607, ENSG00000231398, SFRP5, CRTAC1, ENSG00000278752, AL139241.1, DNMBP-AS1, CPN1, SEC31B, FGF8, SUFU, RNU6-1231P, RPS15AP29, PCGF6, AL121929.2, SH3PXD2A, MIR936, CFAP58, SORCS3, XPNPEP1, ADD3, ADD3-AS1,
AL360182.2, AL158212.5, HABP2, CCDC186, MIR2110, VWA2, AFAP1L2, ENO4, VAX1, SLC18A2, SLC18A2-AS1, AL513324.1, FAM204A, LINC00867, ENSG00000228485, AL391425.1, AC063960.1, DMBT1L1, HMX3, AL357127.1, ENSG00000214807, AL731577.1, AL731571.1, AL157888.1, ENSG00000214297,
LINC01163, EBF3, LINC01164, AL450307.1, ENSG00000280446, FP565171.1, AL451069.2, CFAP46, VENTX, MIR202, AL592071.1, CALY, AL161645.1, IFITM1, AC136475.9, RN7SL838P, ANO9, LOC124906938, SCT, CEND1, PIDD1, CRACR2B, MUC6, ENSG00000198788, ENSG00000230834,
AC051649.1, MIR7847, TNNT3, IGF2, TSPAN32, C11orf21, SNORA54, MRGPRE, TSSC2, FAM86GP, ART1, RNU7-50P, OR51T1, OR52Z1, HBB, UBQLN3, TRIM6, TRIM6-TRIM34, OR52Q1P, ENSG00000291143, SYT9, SYT9-AS1, AC107884.2, SNORA3A, LOC124902629,
GALNT18, DKK3, ENSG00000255088, SPON1, CALCB, CALCP, KCNJ11, ENSG00000287898, ENSG00000212789, TMEM86A, ENSG00000254966, AC090707.2, LINC01495, LOC105376588, FIBIN, BBOX1, MIR8087, PAX6, ENSG00000278822, ENSG00000273908, ENSG00000276530, DEPDC7, KIAA1549L, ELF5, SLC1A2,
AC090692.3, AC090692.1, LDLRAD3, PRR5L, AC134775.1, ALX4, LOC105376654, LOC124902665, AC068385.1, PACSIN3, AGBL2, UBTFL9, APLNR, SLC43A3, TIMM10, MIR130AHG, MIR130A, YPEL4, GLYAT, AP001652.1, ENSG00000288788, RN7SKP192, OR10V1, MS4A6E, PTGDR2,
TMEM109, TMEM109-DT, CD6, MYRF, FADS3, SCGB1D2, ASRGL1, AP003306.2, GANAB, TAF6L, AP001160.2, RNU6-118P, SNORD22, SNORD30, LOC124900306, CHRM1-AS1, RNU6-1306P, COX8A, ENSG00000256100, FERMT3, AP003774.1, AP005273.2, AP005273.1, SLC22A11, PYGM,
MIR194-2HG, PPP2R5B, ENSG00000278217, PCNX3, SNX32, FIBP, CNIH2, ENSG00000245156, AP001107.2, ENSG00000289560, CD248, AP001107.6, ENSG00000250105, RHOD, TBC1D10C, ENSG00000255949, AP003385.3, ENSG00000231793, NUDT8, TBX10, UNC93B1, GAL, CPT1A, AP003071.4, MRGPRF,
ENSG00000255606, AP000439.3, LTO1, AP003555.2, AP000879.2, PPFIA1, ENSG00000289074, ENSG00000279459, SHANK2-AS3, DHCR7, DHCR7-DT, KRTAP5-7, IL18BP, MIR3165, FOLR1, INPPL1, PHOX2A, AP000593.4, PDE2A-AS1, ENSG00000256007, ENSG00000289625, P2RY2, LOC124902709, P2RY6, ARHGEF17-AS1,
ENSG00000280269, PGM2L1, AP001372.1, AP001085.1, MIR548AL, KCNE3, ENSG00000254974, ZDHHC20P3, AP001972.1, ENSG00000255280, MAP6, AP002340.1, AP001189.5, LINC02757, LRRC32, AP003119.3, AP003680.1, LINC02728, TENM4, FAM181B, RPL7AP54, SNORA70E, ENSG00000254522, CCDC89, SYTL2,
ENSG00000254479, FAT3, ENSG00000233737, RN7SL223P, ENSG00000279454, IZUMO1R, PIWIL4, LOC100420802, ENSG00000270578, ENSG00000270689, MIR1260B, MAML2, CNTN5, ENSG00000270868, ENSG00000256035, CARD16, GRIA4, CWF19L2, ALKBH8, ENSG00000240652, DDX10, C11orf87, ENSG00000290078, BTG4, HOATZ,
MIR34C, LAYN, CRYAB, C11orf52, LINC02762, ENSG00000288070, ANKK1, MIR4301, MTRF1LP1, ENSG00000289230, REXO2, CADM1, AP003174.1, ENSG00000278945, ZPR1, APOA5, AP006216.3, BACE1, ENSG00000271412, JAML, CD3D, TTC36, ENSG00000254621, CXCR5, RN7SL688P,
CENATAC, ENSG00000255121, C2CD2L, C1QTNF5, ENSG00000289553, NECTIN1-AS1, LOC124902771, ENSG00000288047, TRIM29, LOC107984399, POU2F3, SORL1, SORL1-AS1, SNORD14C, SNORD14D, MIR4493, OR6T1, OR10G6, PANX3, NRGN, TMEM218, ENSG00000289631, RNU4-86P, FLI1, SENCR,
BARX2, ENSG00000287426, TMEM45B, ENSG00000274197, AP002856.2, ENSG00000279711, IGSF9B, GLB1L2, AP004550.1, ENSG00000285735, SLC6A12, KDM5A, LOC105369595, LINC00942, WNT5B, ENSG00000287698, AC005342.2, LINC00940, ENSG00000256837, AC005414.1, ENSG00000246627, NRIP2, ENSG00000236908, AC005908.2, ENSG00000256356,
ENSG00000242444, FERRY3, RAD51AP1, NTF3, PLEKHG6, TAPBPL, CD27-AS1, ING4, AC125494.1, CD4, P3H3, ENO2, MIR200CHG, MIR141, MIR200C, SLC2A3, RPS20P28, C3AR1, DEFB109F, LINC00937, ENSG00000284673, AICDA, AC006581.1, A2M, ENSG00000256937,
LOC105369728, ENSG00000291107, CLEC2D, CD69, ENSG00000255958, KLRK1-AS1, KLRC4, ENSG00000255819, RNU7-60P, ENSG00000256237, MIR614, GPRC5D-AS1, PLBD1, PLBD1-AS1, MGP, AC073651.1, PDE3A, ENSG00000256879, SPX, ABCC9, ST8SIA1, IRAG2, BMAL2, ENSG00000290042, PTHLH,
PPIAP44, TSPAN11, ENSG00000291250, LINC02387, ENSG00000256159, ENSG00000242314, ENSG00000257852, ENSG00000274293, REDIC1, CNTN1, ZCRB1, TMEM117, LOC100419293, RPL13AP21, SLC38A4, PCED1B-AS1, LOC124900322, RPAP3, ENSG00000257433, ENSG00000280054, AC004466.3, ENSG00000269514, MIR4701, DDX23, DDN,
ENSG00000291295, ENSG00000257954, KCNH3, AC020612.4, MCRS1, NCKAP5L, BCDIN3D-AS1, AQP5, AQP5-AS1, GPD1, RPL26P33, AC008121.2, ACVR1B, TAMALIN, ATG101, OR7E47P, KRT7, AC121757.1, KRT84, AC055716.3, ENSG00000258036, KRT4, ENSG00000241146, ENSG00000257808, ITGB7,
ESPL1, CALCOCO1, HOXC11, HOTAIR, ENSG00000251151, HOXC8, HOXC5, ENSG00000250654, LOC100240735, ENSG00000250432, LINC02381, NFE2, COPZ1, ENSG00000257477, GTSF1, MUCL1, AC009779.5, TMT1B, RDH5, AC073487.1, ORMDL2, SARNP, AC025162.2, CDK2, PMEL,
AC025162.1, RNF41, CS, ENSG00000257303, APOF, RDH16, AC026120.3, ZBTB39, LRP1, LRP1-AS, MIR616, KIF5A, ENSG00000287908, B4GALNT1, CDK4, TAFA2, ENSG00000258316, DPY19L2, C12orf56, RNU6-166P, MSRB3, ENSG00000255866, RPSAP52, AC078777.1, LINC02421,
NUP107, LOC100507250, AC020656.2, BEST3, AC078922.1, PTPRB, LOC124902964, AC011601.1, LINC02882, ENSG00000257364, GLIPR1L1, AC121761.2, RPL7AP9, AC107032.3, AC124784.1, SYT1, MIR618, ENSG00000258026, ENSG00000257875, ALX1, RASSF9, AC079598.1, AC010201.2, AC010201.1, ENSG00000286021,
LINC02404, LINC02391, ENSG00000257512, MIR5700, TMCC3, NTN4, LINC02410, SCYL2, DEPDC4, GNPTAB, ENSG00000257994, AC025265.2, EID3, ENSG00000279176, C12orf75, CKAP4, LOC124900324, AC126177.3, WSCD2, ENSG00000257221, MIR4496, AC007637.1, LINC01486, RNU4-32P, AC084876.1,
HVCN1, ENSG00000279925, VHRT, ENSG00000258373, RPL7AP60, AC004551.1, DTX1, RASAL1, SDS, ENSG00000257359, MAP1LC3B2, AC125603.3, AC084291.1, AC131159.1, LINC02423, AC004263.2, PLA2G1B, MSI1, ENSG00000239881, ENSG00000231313, OASL2P, P2RX7, ENSG00000256742, ENSG00000289831, HCAR1,
KMT5A, AC068790.6, LOC124903045, BRI3BP, ENSG00000249345, AC079949.1, AC079949.2, AC079949.5, TMEM132C, FZD10, FZD10-AS1, AC063926.1, ADGRD1, AC117500.6, ULK1, ENSG00000279640, AC138466.1, LINC02361, AC148477.2, MIR6763, ZNF605, LOC124903064, LOC107984132, TUBA3C, TUBA3C-DT,
TPTE2-AS1, PSPC1, ZMYM2, ENSG00000215571, ZDHHC20, LINC00540, ENSG00000273628, AMER2, LOC105370122, SHISA2, LINC00415, WASF3, AL160035.1, ENSG00000230641, MTUS2, ALOX5AP, FRY, AL138708.1, ENSG00000215515, AL138820.1, SERTM1, RFXAP, LHFPL6, ENSG00000215483, LOC105370174,
ENSG00000237263, ENSG00000283554, EPSTI1, ENSG00000277831, SERP2, TSC22D1-AS1, ENSG00000235366, LINC00563, LPAR6, ENSG00000176882, ARL11, RNY4P9, NEK5, LOC101929657, ENSG00000290856, CNMD, MIR759, ENSG00000225510, RN7SL618P, AL442636.1, ENSG00000289475, AL445288.1, LOC124903236, DACH1, TBC1D4,
UCHL3, ENSG00000261553, LMO7-AS1, LOC780529, NDFIP2, NDFIP2-AS1, AL445255.1, AL590681.1, BRD7P5, ABCC4, CLDN10, FARP1, SLC15A1, DOCK9, ENSG00000218502, CCR12P, ENSG00000290577, AL137139.2, LINC00554, ENSG00000270632, NALCN, ENSG00000279702, NALF1, AL359436.1, TNFSF13B,
ENSG00000236053, ENSG00000229792, LINC00676, COL4A2, COL4A1, MIR8073, ENSG00000289010, LINC00567, ENSG00000233644, ATP11A-AS1, ENSG00000235280, ENSG00000289354, F7, F10, PROZ, GRK1, ENSG00000233695, RASA3, OR11H13P, ENSG00000277156, AL512310.9, OR4Q3, OR4M1, OR4K1, OR4L1,
OR11H5P, CCNB1IP1, AL355075.3, LOC101929718, RNASE13, TMEM253, AL161668.1, SALL2, TRAV8-2, TRAV8-4, TRAV14DV4, TRAJ48, TRAJ47, TRAJ33, TRAJ32, TRAJ28, TRAJ27, ENSG00000259003, ENSG00000259054, AC243965.2, OR6J1, SLC7A7, SLC7A8, RNU6-1138P, DHRS4L1,
ENSG00000289757, REC8, GMPR2, NEDD8, NEDD8-MDP1, LOC124903413, NFATC4, CTSG, AL161663.2, ENSG00000257126, LINC02281, ENSG00000258038, G2E3-AS1, RPL27P1, AL121852.1, COCH, RNU6-8, NPAS3, EAPP, KRT18P6, AL133304.3, LINC00609, MBIP, AL132857.1, NKX2-1,
ENSG00000257520, PAX9, MIPOL1, AL121790.2, ENSG00000289903, FOXA1, TTC6, LINC00639, GEMIN2, LRFN5, L2HGDH, DMAC2L, LOC105370489, NID2, PTGDR, PSMC6, AL163953.1, LINC02331, LGALS3, DLGAP5, PELI2, AL138995.1, RTN1, SIX4, SNAPC1,
RHOJ, LOC124900352, PPP2R5E, ENSG00000261242, GCATP1, AKAP5, HSPA2-AS1, ENSG00000289208, ARG2, LOC107984709, ENSG00000258531, AL359317.1, CCDC177, LOC646548, ENSG00000258689, ENSG00000275630, RGS6, ACOT4, ENSG00000288797, AC005520.5, ALDH6A1, LIN52, VRTN, MIR4709, ENSG00000258425,
ENSG00000222604, MLH3, AF111167.1, ENSG00000289340, ENSG00000289918, TGFB3, ENSG00000205579, ENSG00000258675, GALC, HISLA, EML5, ENSG00000283627, FOXN3-AS1, EFCAB11, ENSG00000259053, ENSG00000258446, ATXN3, RIN3, FAM181A-AS1, OTUB2, PPP4R4, SERPINA6, SERPINA11, SERPINA4, SERPINA5,
AL049839.3, AL356017.1, CLMN, LINC02292, AL133467.2, ENSG00000275033, BDKRB1, LINC02299, AL158800.1, ENSG00000235785, CCDC85C, AL160313.1, CYP46A1, EML1, EVL, MIR345, SLC25A47, MEG3, MIR337, MIR665, MIR127, MIR136, ENSG00000258399, MIR432, DIO3,
RPL26P4, ENSG00000258404, MOK, MIR4309, ENSG00000289862, AL132801.1, RPL13P6, CDC42BPB, ENSG00000289207, EXOC3L4, ENSG00000288610, ENSG00000289917, ENSG00000259775, PPP1R13B, PPP1R13B-DT, ATP5MJ, MIR4710, SIVA1, AL512356.4, ENSG00000279495, IGHE, IGHJ2P, IGHD6-13, IGHD1-14, ENSG00000254279,
IGHV4-4, IGHV3-7, IGHV3-11, IGHV3-21, IGHV7-27, IGHV3-49, IGHV3-52, IGHVII-53-1, IGHV4-61, IGHVII-60-1, IGHV3-64, IGHV2-70D, IGHV3-72, ENSG00000259337, ENSG00000277988, AC023310.4, ENSG00000277435, SNORD116-3, SNORD115-10, SNORD115-23, LINC02346, ENSG00000260159, LCIIAR, ARHGAP11B-DT, ARHGAP11B,
FAN1, LINC03034, CHRNA7, SCG5, AC123768.5, RYR3, RYR3-DT, AC010809.2, CHRM5, ENSG00000261559, ENSG00000287973, TUBAP11, CSNK1A1P1, LINC02345, RASGRP1, AC022929.2, ENSG00000278621, SRP14, SRP14-DT, ENSG00000279409, ENSG00000259307, PLCB2, RNA5SP392, CCDC9B, AC013356.3,
C15orf62, SPINT1, SPINT1-AS1, ENSG00000251161, LTK, ENSG00000259838, JMJD7-PLA2G4B, JMJD7, AC020659.2, RNA5SP393, VPS39, ENSG00000261002, RNU6-353P, MIR1282, SERINC4, HYPK, FRMD5, AC051619.4, AC025580.3, SLC30A4, ENSG00000179362, AC090527.3, SEMA6D, CEP152, ENSG00000259700,
SLC27A2, RN7SL494P, AC023906.3, DNAAF4, DNAAF4-CCPG1, MNS1, ALDH1A2, ENSG00000259285, AC018904.2, FAM81A, GCNT3, AC092079.2, C2CD4B, ENSG00000259370, AC103740.2, RAB8B, SNX22, RBPMS2, SLC51B, RASL12, KBTBD13, IGDCC3, LINC01169, SKOR1-AS1, CORO2B,
NOX5, EWSAT1, PAQR5, LARP6, TMEM202, ISLR, CYP11A1, ENSG00000261821, LOC124900366, ENSG00000260103, AC012435.3, CYP1A1, LMAN1L, ENSG00000261606, NEIL1, CSPG4, ENSG00000246877, ENSG00000259565, LOC105370906, ENSG00000280359, IDH3A, DNAJA4, ENSG00000259474, CHRNB4, ENSG00000238166,
LOC646938, RASGRF1-AS1, ENSG00000288592, AC015871.4, CTXND1, ENSG00000279834, AC023034.1, ADAMTS7P1, ENSG00000290944, CPEB1, CPEB1-AS1, SNHG21, AC105339.6, HOMER2, TM6SF1, HDGFL3, ENSG00000259404, ENSG00000259609, ENSG00000291062, AC012291.2, ENSG00000286505, AC021739.2, ENSG00000259560, ENSG00000259273, ENSG00000280377,
RN7SL346P, RN7SL736P, ZNF774, LOC105370969, RN7SL363P, FES, PRC1-AS1, AC127520.1, AC123784.1, CRAT37, ENSG00000258741, AC106028.3, ENSG00000289017, MCTP2, ENSG00000280304, ENSG00000259275, ENSG00000251209, AC024651.2, ARRDC4, AC022523.1, IGF1R, HSP90B2P, LYSMD4, AC015712.7, ENSG00000259755,
AC090164.2, RHBDF1, Z69720.1, HBA2, Z69706.1, ENSG00000286901, RGS11, ARHGDIG, NME4, NHLRC4, RHBDL1, AC009041.1, AC009041.3, SSTR5, AC120498.8, AC120498.6, TPSP1, BAIAP3, UNKL-AS1, MIR3177, HS3ST6, PKD1, MIR3180-5, CASKIN1, DNASE1L2,
AC009065.1, SNORA3C, ZG16B, TNFRSF12A, CLDN6, IL32, RNU1-22P, ZSCAN10, ZNF205, AJ003147.1, ZNF200, AC025283.2, ZNF597, MIR6126, DNASE1, GLIS2-AS1, AC012676.1, CDIP1, UBALD1, SEPTIN12, SMIM22, ENSG00000287340, METTL22, USP7-AS1, AC012178.1,
ENSG00000261617, AC007221.1, RN7SL493P, TVP23A, CIITA, AC133065.1, MIR548H2, ENSG00000260488, ENSG00000241641, ENSG00000259899, SHISA9, U95743.1, LINC02186, MIR193B, LINC02130, PKD1P3, AC138932.2, MIR3180-1, AC138932.5, NTAN1, AC026401.1, ABCC1, ENSG00000279415, RNU6-1340P, AC099518.6,
LOC124903658, ENSG00000280265, TMC5, TMC5-AS1, GPRC5B, UMOD, ENSG00000263237, ACSM1, LYRM1, DCUN1D3, LDAF1, ANKS4B, LOC105371123, ENSG00000283421, MIR3680-1, ENSG00000271609, RRN3P1, ENSG00000277041, ENSG00000280400, SCNN1B, CCNYL7, PLK1, PRKCB, ENSG00000260714, ENSG00000262587,
LCMT1P1, AQP8, IL21R, GSG1L, ENSG00000288656, ENSG00000289755, ENSG00000289756, ENSG00000252461, AC109460.4, MIR3680-2, AC009133.4, MVP, DOC2A, MAPK3, ENSG00000280137, SEPTIN1, ITGAL, ENSG00000261332, ENSG00000261680, RNU6-1043P, ENSG00000260899, TMEM265, CTF1, TRIM72, AC026471.3,
ENSG00000289889, ENSG00000260472, RNA5-8SP2, MYLK3, GPT2, ENSG00000260281, AC096996.3, NCOA5LP, CNEP1R1, BRD7, AC007493.2, ENSG00000260249, SNX20, NOD2, CYLD, CYLD-AS1, MIR3181, LINC02168, AC025810.1, LOC107984901, ENSG00000288801, LINC02169, AC007491.1, AC007495.1, BBS2,
MT1X, ENSG00000259827, MIR6863, CETP, PSME3IP1, CCL17, ADGRG5, DRC7, AC018552.2, KATNB1, ENSG00000288753, SPMIP8, USB1, ZNF319, CFAP263, GINS3, AC009118.2, NDRG4, LOC105371296, BEAN1-AS1, AC010542.2, CES4A, ENSG00000289415, PHAF1, SLC9A5,
ENSG00000262691, RNU1-123P, AC027682.2, AC027682.3, PSKH1, ESRP2, AC020978.4, RNU6-1262P, ENSG00000279693, CDH1, RNA5SP429, HAS3, TERF2, PDPR, MTSS2, VAC14-AS1, CALB2, AC010547.2, ENSG00000279592, AC009127.1, ZFHX3-AS1, LINC01572, ENSG00000279757, FA2H, ENSG00000240338,
LOC100506281, AC009054.2, CHST6, AC025287.2, ENSG00000260797, GCSH, ENSG00000260643, ENSG00000284512, ENSG00000279841, SDR42E1, HSD17B2, ENSG00000288554, SLC38A8, HSDL1, DNAAF1, KCNG4, ATP2C2, CRISPLD2, ENSG00000260340, AC092275.1, CLMB, ENSG00000289932, IRF8, MIR6774, ENSG00000268804,
AC092723.5, MTHFSD, FLJ30679, FOXC2, LINC02188, ENSG00000289423, AC010531.7, ENSG00000131152, AC092720.1, MIR6775, SLC7A5-AS1, ZFPM1-AS1, IL17C, SNAI3, MIR4722, AC138028.4, CDH15, AC009113.2, ANKRD11-AS2, LOC128462377, ANKRD11-DT, AC010538.1, ENSG00000198211, GAS8-AS1, LOC101927727,
NXN, ENSG00000235361, AC144836.1, TLCD2, MIR22, SERPINF2, RTN4RL1, ENSG00000263345, MIR1253, hsa-mir-1253, OR1A1, OR1R1, OR3A2, SPATA22, TRPV1, AC027796.1, CAMKK1, P2RX1, SPNS3, AC127521.1, AC118754.2, TM4SF5, ENSG00000280254, RN7SL784P, C17orf107,
AC004771.2, USP6, SCIMP, LOC339166, ENSG00000285471, BTF3P14, PITPNM3, ENSG00000274114, ENSG00000290366, SLC13A5, XAF1, ALOX12, RNASEK-C17orf49, ENSG00000267047, ENSG00000267532, BCL6B, SLC16A11, ASGR2, ENSG00000262302, CLDN7, AC003688.2, YBX2, NEURL4, ACAP1, PLSCR3,
AC113189.1, TNFSF12, TNFSF12-TNFSF13, CD68, EFNB3, KDM6B, ENSG00000214999, BORCS6, ENSG00000279152, ENSG00000271002, RANGRF, AC118755.1, AC015908.4, TMEM238L, AC015908.2, ENSG00000289964, AC005277.1, ELAC2, AC005304.2, LOC124903931, ENSG00000279660, AC002553.1, ENSG00000265401, AC093484.4, SNORD65,
LRRC75A, ZNF287, RNASEH1P2, LINC03227, LINC02090, ENSG00000225442, ENSG00000278864, AC055811.3, RAI1, MIR33B, DRC3, TOM1L2, MIR6778, LGALS9C, TRIM16L, ENSG00000289213, ENSG00000265185, AC004448.5, LOC105371574, SLC47A1, NATD1, ENSG00000289453, KCNJ12, AC068418.1, LOC100533653,
UBBP4, TUFMP1, NLK, ENSG00000273171, FOXN1, ALDOC, RAB34, AC010761.4, ENSG00000264066, MIR4732, AC024619.2, ENSG00000263781, GIT1, RNU6-920P, AC023389.1, AC011840.3, ENSG00000279431, TBC1D29P, KRT17P3, ADAP2, COPRS, ENSG00000265293, AC026620.1, AC079336.1, LOC105371734,
SPACA3, AC004147.1, CCL2, SLFN5, AC022916.1, AC022706.1, SLFN11, ENSG00000267312, ENSG00000242660, MMP28, CCL16, ENSG00000275688, CCL15, CCL3-AS1, ENSG00000275613, AC243773.2, HNF1B, AC006449.1, ENSG00000279119, PLXDC1, CACNB1, STAC2, TCAP, ZPBP2, ENSG00000265799,
CSF3, MIR6884, ENSG00000279199, ENSG00000279806, TNS4, KRT222, ENSG00000264058, KRT26, KRT23, KRTAP3-3, KRTAP2-5P, KRTAP4-7, KRTAP4-3, KRTAP9-1, ENSG00000248807, KRTAP16-1, AC019349.1, KRT19, FKBP10, NT5C3B, HCRT, GHDC, RNU7-97P, HMGB3P27, ATP5MGP7,
ENSG00000267765, CNTD1, COA3, IFI35, TMEM106A, LOC124904137, LOC124904138, LOC124904142, RNU6-406P, MIR2117HG, MIR2117, LOC105371789, MEIOC, HEXIM2-AS2, PLEKHM1, ENSG00000280022, SPPL2C, ENSG00000264589, MAPT-IT1, ENSG00000262539, ENSG00000261575, MIR5089, AC040934.1, NPEPPS, PRR15L,
CDK5RAP3, COPZ2, MIR152, SKAP1, HOXB2, HOXB4, ENSG00000244649, LINC03057, ENSG00000270781, AC091133.1, ABI3, GNGT2, AC091180.5, NGFR, AC009720.1, PDK2, COL1A1, ENSG00000249406, ENSG00000279792, ACSF2, SPATA20, ANKRD40CL, ENSG00000227011, TOM1L1, HLF,
ENSG00000263096, LOC101927389, MSI2, ENSG00000286732, ENSG00000279555, ENSG00000279281, ENSG00000280028, AC015813.4, AC015813.1, ENSG00000229590, HSF5, AC100832.2, DHX40, NDUFB8P2, ENSG00000213228, AC005746.1, AC005746.2, AC005828.3, AC005828.5, RNU6-288P, GH2, GH1, PRR29, PRR29-AS1, ICAM2,
ENSG00000291117, ENSG00000290457, ENSG00000265883, ENSG00000271587, CACNG4, ENSG00000289877, AC005544.1, AC005544.2, ENSG00000264093, RPL17P41, FAM20A, ABCA6, MAP2K6, ENSG00000228639, LINC01152, SSTR2, ENSG00000264860, DNAI2, ENSG00000264659, USH1G, ENSG00000270993, TRIM80P, ENSG00000228007, SMIM5, AC087749.2,
ITGB4, GALK1, EVPL, ZACN, ENSG00000279382, EXOC7, AANAT, UBE2O, RHBDF2, SNORD1C, ST6GALNAC2, LOC105274304, AC005837.4, LINC00868, LOC112268198, IL40, ENSG00000279886, SCAT1, CEP295NL, AC100788.1, AC233701.1, RBFOX3, AC100791.2, ENSG00000262772, LINC01978,
ENSG00000289689, ENSG00000280248, NPTX1, AC127496.3, AC127496.6, ENSG00000279187, TMEM105, ENSG00000279692, HGS, ARL16, MAFG-AS1, AC145207.1, RAC3, GPS1, RFNG, ENSG00000279066, ENSG00000266445, AC130371.1, METRNL, AC130371.2, IL9RP4, MIR8078, ROCK1P1, USP14, AP001178.3,
ENSG00000263551, AP005328.1, ENSG00000263505, ENSG00000132204, DLGAP1, MIR4317, L3MBTL4, AP005202.1, LOC124904242, TWSG1, TWSG1-DT, AC006238.1, ENSG00000265038, ENSG00000264714, ENSG00000267199, ENSG00000267239, ENSG00000279275, MC5R, GREB1L, GREB1L-DT, AC091588.1, CTAGE1, ATP7BP1, SLC35D4, LAMA3,
OSBPL1A, WBP2P1, ZNF521, SS18, CDH2, ENSG00000265888, DSC2, LRRC37A7P, ENSG00000289064, ENSG00000280380, CCDC178, ASXL3, ENSG00000267642, NOL4, AC011815.2, FHOD3, MIR924, AC087683.3, SETBP1-DT, SETBP1, AC021517.2, HAUS1, ARK2C, ELOA3DP, ELOA3BP,
ENSG00000288631, ELOA2, HDHD2, ENSG00000287673, ZBTB7C, ENSG00000278983, ENSG00000279250, ENSG00000267764, ENSG00000266905, DYM-AS1, AC100778.1, AC100778.4, AC100778.2, SNORD58A, ENSG00000266997, CFAP53, MBD2, LOC105372126, WDR7, AC090340.1, FECH, MIR122HG, ZNF532, ENSG00000224367, RPLP0P12,
ENSG00000267153, ENSG00000260440, AC105094.2, TNFRSF11A, AC064801.1, BCL2, LINC01910, AC116003.3, LOC107985177, LOC339298, AC034110.1, ENSG00000266844, AC123786.3, LINC01029, NFATC1, ENSG00000279397, ENSG00000267409, AC021594.2, ENSG00000282508, SPMAP2, AC010641.2, AC010641.1, RNA5SP462, SHC2, GZMM,
FGF22, PALM, MIR4745, PLPPR3, PRTN3, MED16, RNU6-9, AC004528.1, CNN2, SBNO2, ENSG00000267736, CBARP, ENSG00000267778, RPS15P9, REEP6, PCSK4, AC012615.2, MIR1909, ABHD17A, CSNK1G2-AS1, BTBD2, ENSG00000275468, AMH, AC005258.2, MIR7108,
LINC01775, RN7SL121P, GNG7, ENSG00000267063, GNA11, RPL35P10, GNA15, ENSG00000289471, ENSG00000252408, HMG20B, GIPC3, AC005954.2, MATK, ZFR2, ATCAY, RN7SL202P, ENSG00000289254, CREB3L3, FSD1, AC104521.1, AC007292.2, SH3GL1, AC011498.3, AC011498.2, UBXN6,
PLIN5, SEMA6B, ENSG00000267408, MYDGF, HSD11B1L, MICOS13, NRTN, FUT6, FUT5, MLLT1, GTF2F1, ENSG00000214347, MIR6790, CD70, TNFSF14, MIR6791, ENSG00000269680, MIR6792, XAB2, PET100, ENSG00000268400, FCER2, LRRC8E, TGFBR3L, ANGPTL4,
MARCHF2, PRAM1, ADAMTS10, NFILZ, MUC16, AC008759.3, RPL10P15, PIN1, PIN1-DT, C3P1, P2RY11, AC011511.3, ENSG00000167807, FDX2, MIR1238, MIR199A1, ENSG00000278643, ENSG00000267082, DOCK6, EPOR, MIR7974, ELOF1, ACP5, ZNF439, ZNF433,
ENSG00000214189, ENSG00000290812, ZNF563, ZNF442, ZNF443, ENSG00000268870, ZNF709, ENSG00000269755, MTND2P40, ENSG00000269693, AC018761.2, RTBDN-AS1, KLF1, MIR5695, ENSG00000267417, MIR27A, MIR23A, MIR24-2, RLN3, C19orf67, AC011509.3, ENSG00000266913, PKN1, ADGRE3, ZNF333,
SLC1A6, TEKTL1, CYP4F22, ENSG00000269516, ENSG00000267241, AC004597.1, ENSG00000288618, CYP4F11, ENSG00000280412, HSH2D, KLF2-DT, AC008764.5, AC008764.7, F2RL3, AC020913.1, BST2, BISPR, ENSG00000279300, B3GNT3, INSL3, KCNN1, AC005759.1, CIST1, LRRC25, AC010335.1,
TMEM59L, TMEM161A, NCAN, LPAR2, ENSG00000266904, ZNF56P, ZNF506, ENSG00000267581, ZNF682, ZNF626, ENSG00000269110, ZNF714, ZNF431, ZNF738, ZNF493, ZNF429, ZNF100, ZNF43, ZNF730, AC074135.1, BNIP3P8, LINC01224, BNIP3P39, ZNF726, AC092279.1,
ERVE-5, AC005394.1, LOC124904682, UQCRFS1, UQCRFS1-DT, AC007786.2, ENSG00000280061, TSHZ3, ENSG00000267662, AC011518.1, ZNF507, TDRD12, AC008736.2, ENSG00000267245, SLC7A9, CEP89, FAAP24, AC008738.6, AC008738.5, AC008738.2, PEPD, AC010485.1, GPI, WTIP, ENSG00000267767,
SCN1B, FXYD3, ENSG00000221857, FXYD1, ENSG00000279619, FXYD7, FXYD5, MAG, CD22, FFAR1, FFAR3, AC002511.1, DMKN, TYROBP, LRFN3, ZFP14, ZFP82, ZNF382, ZNF420, AC010632.1, ZNF585B, ZNF781, ZNF573, ENSG00000267422, WDR87BP,
SIPA1L3, WDR87, KCNK6, LOC124904710, ENSG00000269547, IFNL4P1, RN7SL566P, DLL3, ENSG00000269188, LGALS13, ENSG00000187534, AC118344.1, NUMBL, ITPKC, CYP2S1, B3GNT8, PCAT19, AC243960.3, ENSG00000289298, ENSG00000268997, CEACAM7, CEACAM6, MIR6797, POU2F2, ENSG00000254887,
MIR4323, ZNF526, ENSG00000268361, KCNN4, ZNF234, ENSG00000289428, ZNF233, ZNF235, ZNF112, TOMM40, ENSG00000267282, ENSG00000224916, APOC4, NKPD1, POLR1G, MIR330, GIPR, MYPOP, CCDC61, ENSG00000269637, IGFL1, AC006262.3, HIF3A, ENSG00000291298, ENSG00000269151,
PNMA8A, PNMA8B, ENSG00000249210, PTGIR, SAE1, DHX34, ENSG00000288827, ZNF541, ENSG00000278999, EHD2, EMP3, CA11, NTN5, FUT2, MAMSTR, IZUMO1, FUT1, TULP2, LHB, HRC, AC011450.1, ENSG00000268157, PTH2, ENSG00000269469, FLT3LG,
ENSG00000273189, SNORD33, SNORD32A, COX6CP7, FCGRT, CPT1C, AC011495.3, LOC105372435, ENSG00000269352, MIR4751, ENSG00000269540, MYBPC2, SYT3, KLKP1, KLK4, CD33, C19orf84, ENSG00000268711, ENSG00000269580, AC020914.1, SIGLEC6, ENSG00000268267, MIR99B, ZNF432, AC011468.5,
ZNF616, LOC122539214, ZNF347, ZNF665, ENSG00000290987, ZNF525, ZNF765, ZNF761, TPM3P9, ZNF813, ZNF331, MIR371A, MIR372, MIR373, AC008753.2, LOC124904767, MIR371B, PRKCG, CACNG7, CACNG6, ENSG00000276206, ENSG00000224579, LILRB3, ENSG00000249189, LILRB5,
CDC42EP5, ENSG00000213016, LILRA2, LILRA1, ENSG00000186152, KIR2DL4, NCR1, TMEM86B, HSPBP1, COX6B2, SHISA7, SBK3, LINC01864, ZNF667-AS1, ZNF667, ZFP28, ZFP28-DT, ZNF470, ZNF470-DT, ZNF71, SMIM17, ENSG00000268067, ZNF543, ZNF304, AC005261.2,
ZNF749, ZNF419, ENSG00000268107, ZNF550, ZNF530, ZNF417, ENSG00000269476, ZNF256, ZNF329, RNF225, LINC02560, ZNF324B, FAM110C, ENSG00000223751, LINC01115, ENSG00000289941, ENSG00000290112, ENSG00000288786, AC019118.2, ENSG00000225234, AC010907.2, ENSG00000289136, SOX11, ENSG00000224128, AC010729.2,
U91324.1, AC092617.1, LOC105373422, AC104794.5, ATP6V1C2, RNU7-176P, LINC01954, ENSG00000230952, LOC105373432, MIR3681HG, ENSG00000290030, LOC100506474, MYCN, LOC124900535, ENSG00000226041, AC010745.2, AC010745.3, AC010745.4, ENSG00000224604, LINC00954, AC098828.2, AC023137.1, AC010872.2, LOC107985792, ENSG00000235497,
KLHL29, WDCP, KIF3C, ENSG00000145835, DPYSL5, AC013403.2, EMILIN1, CGREF1, SLC30A3, IFT172, SPATA31H1, ENSG00000270846, AC074011.1, RNA5SP89, SPDYA, AC097724.1, YPEL5, GALNT14, XDH, ENSG00000119812, CRIM1, CRIM1-DT, FEZ2, STRN, HEATR5B,
GPATCH11, ARL14EPP1, SULT6B1, CEBPZOS, QPCT, AC007391.3, ENSG00000290100, ENSG00000213594, ENSG00000271443, MAP4K3, ENSG00000227028, AC013480.1, ENSG00000289082, SLC3A1, PREPL, CAMKMT, SRBD1, ENSG00000228481, CRIPT, PIGF, ENSG00000239332, ENSG00000239995, ENSG00000214602, AC009971.1, AC139712.3,
CRTC1P1, LOC105369165, ENSG00000289065, CIMIP6, AC092839.2, ENSG00000289606, RPL37P13, ENSG00000288932, ENSG00000226756, AC012370.1, LINC03050, ENSG00000226819, MEIS1, AC023115.1, PLEK, ENSG00000203395, ENSG00000229462, ARHGAP25, ANTXR1, RNU6-1216P, RNA5SP96, ENSG00000229948, GMCL1, FIGLA, AC007881.4,
DYSF, ENSG00000289327, EXOC6B, ENSG00000204872, AC073263.1, ENSG00000234521, LOC102724497, TACR1-AS1, ENSG00000230477, ENSG00000229385, ENSG00000200890, LINC01809, ENSG00000182814, TCF7L1, ENSG00000270532, RNF103-CHMP3, ENSG00000288734, IGKC, IGKV2D-40, ENSG00000232502, MAL, ENSG00000233850, ENSG00000248821, LINC03052, ENSG00000291126,
AC012307.1, NCAPH, NEURL3, ANKRD36B, CRACDL, AC018690.1, AFF3, AC092667.1, ENSG00000289077, ENSG00000289167, IL36R, SDR42E1P5, IL18RAP, SLC9A2, ENSG00000277527, ENSG00000230690, POU3F3, AC018730.1, ROSSALIND, AC108058.1, NCK2, ENSG00000227513, ACOXL-AS1, AC017002.6, LOC124907871,
PSD4, ENSG00000234174, ZNG1B, ENSG00000225398, LOC124906194, HTR5BP, ENSG00000290590, RN7SL468P, STEAP3, LOC124907880, ENSG00000286481, RNU7-182P, AC012508.1, AC012508.2, LOC105373604, ERCC3, AC068282.1, PROC, AC010976.1, IWS1, AMMECR1L, HS6ST1, LINC01854, LINC02572, ENSG00000286957
